Organism: Homo sapiens
Source: MSigDB 2026.2.Hs, Human Phenotype Ontology

Members (7):
- CCN2 (cellular communication network factor 2)
- CCN6 (cellular communication network factor 6)
- CLCN7 (Cl-/H+ antiporter 7)
- DMP1 (dentin matrix acidic phosphoprotein 1)
- ENPP1 (ectonucleotide pyrophosphatase/phosphodiesterase 1)
- LRRK1 (leucine rich repeat kinase 1)
- SOST (sclerostin)

Gene set: HP_SCLEROTIC_VERTEBRAL_ENDPLATES
Sclerotic vertebral endplates. Sclerosis (increased density) affecting vertebral end plates. [https://orcid.org/0000-0002-0736-9199]
Exact source: HP:0004576
